Gene list: Sertoli-leydig cell tumors
Species: Homo sapiens
Database: Enrichr library Rare Diseases AutoRIF ARCHS4 Predictions
Set type: genes associated with a disease
Resource: https://amp.pharm.mssm.edu/geneshot/

Genes (200):
IGF2R, RAB5C, TMEM127, ZC3H7B, FOXO4, INPPL1, P4HB, MED25, MGAT4B, DOT1L, KLF16, GAA, TMEM259, SEC16A, NFE2L1, LAMP1, HDLBP, LONP1, ZNF592, GNB2, MINK1, RAB35, EPHX1, CCDC71, CCAR2,
APH1A, SCARB1, SEC61A1, ACIN1, PLXNB2, CLPTM1, FOSL2, CMTR1, DHX38, NUCB1, CTDSP2, GNS, SUPT6H, CNOT3, SART1, PGAP6, SEPTIN9, PPP6R1, TRIM28, SDF4, ATXN7L3, ARHGEF11, DCAF15, TLN1, BAG6,
HTT, SURF4, ISY1-RAB43, ANKRD52, TRAPPC10, ADIPOR2, EEF2, PHRF1, PLCB3, RAVER1, ZNF865, SZRD1, AP1B1, PNPLA6, KHNYN, DLST, U2AF2, KCNQ1, ABCC1, ZDHHC5, TAOK2, CHERP, TRIP12, TRIM25, TRAF7,
GNAI2, MAML1, WDR1, SRRM2, CERS2, SMARCD2, GRINA, SF1, TMEM63B, CSNK1G2, PCNX3, WDTC1, FLII, EIF4G1, UBR4, OGFR, NACC1, XAB2, CARM1, ATXN2L, SREBF2, FURIN, USF2, SCAF1, CPSF7,
ATXN1L, ERF, ARAP1, NDST1, KIAA2013, NUMA1, MOGS, MLEC, KHSRP, USP19, MAN2B1, HUWE1, CLASRP, TGOLN2, RXRA, SBF1, PACSIN2, HNRNPL, TFE3, SLC4A2, PRR12, ABCD1, SRCAP, NELFB, SMG5,
REXO1, NCOR2, CHPF2, KDM5C, RRBP1, SENP3, SH3BP5L, SLC39A7, CTDSP1, NOP9, PPP1R12C, CHMP4B, ILRUN, AP3D1, ZSWIM8, TBC1D2B, ARHGEF2, MAPKAPK2, ANAPC2, PPP1R9B, SCAP, AKT1, H6PD, TMBIM1, KDM2A,
ELF4, POLR2A, ST3GAL4, SYMPK, COL18A1, POM121, PTPN23, PRPF8, INTS1, GCN1, POR, TRRAP, FBRS, GTF3C1, CIC, CENPB, HIRA, STAT6, MGAT1, HCFC1, BLTP2, NEURL4, GANAB, FAM120A, PLEKHM2,
PRKCSH, TATDN2, DNM2, PRRC2A, TBC1D9B, MYH9, UPF1, SLC38A10, STRN4, CDC42BPB, GAK, SBNO2, MYO9B, WDR81, GATAD2A, CLUH, RUSF1, HNRNPUL1, NAGLU, PTBP1, RAPGEF1, UBTF, PBX2, CLCN7, FBXL19
